GAD Gene-Disease Associations
Organism: Homo sapiens
Source: Harmonizome
Gene-disease associations curated from genetic association studies

carcinoma; prostatic neoplasms: CCND1, CDKN1A, CDKN1B, CDKN2A, MDM2, TP53
  disease cluster belonging to disease group cancer (Genetic Association Database)
arterial and venous thrombosis: MTHFR
  disease cluster belonging to disease group cardiovascular (Genetic Association Database)
thrombophilia; venous thromboembolism: F2, F5, JAK2
  disease cluster belonging to disease group hematological (Genetic Association Database)
arterial occlusive diseases: ACE, ICAM1, MTHFR
f8 protein, human: ASIC2, STAB2, VAV2
  disease cluster belonging to disease group hematological (Genetic Association Database)
angina pectoris; myocardial infarction: CD36, ITGB3, THBD
  disease cluster belonging to disease group cardiovascular (Genetic Association Database)
non-small-cell lung cancer: TP53
arterial thrombosis: ADAMTS13
  The formation of a blood clot inside an artery. (Human Phenotype Ontology, HP_0004420)
drug-induced liver injury; hematologic diseases: TPMT
  disease cluster belonging to disease group unknown (Genetic Association Database)
colorectal neoplasms; microsatellite instability; stomach neoplasms: CDC14A, MTM1, MTMR3, SSH1, SSH2
  disease cluster belonging to disease group cancer (Genetic Association Database)
bone loss: CALCR, COL1A1, HSPA1L, HSPA2, IL1R1, IL6
  disease cluster belonging to disease group metabolic (Genetic Association Database)
alcohol-related disorders; cocaine-related disorders;: PDYN
  disease cluster belonging to disease group chemdependency (Genetic Association Database)
amyotrophic lateral sclerosis cause novel protein interactions: SOD1
  disease cluster belonging to disease group other (Genetic Association Database)
dyskinesia, drug-induced; obesity: ADRA1A
  disease cluster belonging to disease group metabolic (Genetic Association Database)
hematologic neoplasms; mastocytosis, systemic: KIT
  disease cluster belonging to disease group cancer (Genetic Association Database)
anemia; kidney diseases; red-cell aplasia, pure: HLA-A, HLA-B, HLA-DQB1, HLA-DRB1
  disease cluster belonging to disease group hematological (Genetic Association Database)
interleukin-6 plasma level: IL6
  disease cluster belonging to disease group aging (Genetic Association Database)
acanthosis nigricans; insulin resistance; obesity: INSR
  disease cluster belonging to disease group metabolic (Genetic Association Database)
familial amyotrophic lateral sclerosis.: SOD1
  Familial amyotrophic lateral sclerosis is a amyotrophic lateral sclerosis in which a family history of the disease exists. (Experimental Factor Ontology, EFO_0001356)
suicide family history: SLC6A4
  disease cluster belonging to disease group psych (Genetic Association Database)
psychoses, substance-induced: COMT, DRD2, DRD3, DRD4, DTNBP1, SLC6A4
thrombosis and resistance to activated protein c: F5
  disease cluster belonging to disease group other (Genetic Association Database)
dna damage; leukemia, lymphocytic, chronic; leukemia, lymphocytic, chronic, b-cell: ATM, BRCA2, CHEK2
  disease cluster belonging to disease group cancer (Genetic Association Database)
cigarette smoking- related bladder cancer: NAT1, NAT2
  disease cluster belonging to disease group cancer (Genetic Association Database)
head and neck neoplasms; multiple endocrine neoplasia type 2a; paraganglioma; von hippel-lindau disease: RET, VHL
  disease cluster belonging to disease group cancer (Genetic Association Database)
arterial wall thickness: APOE
  disease cluster belonging to disease group cardiovascular (Genetic Association Database)
adenocarcinoma; diabetes mellitus; pancreatic neoplasms: IGF1, IGF2
  disease cluster belonging to disease group cancer (Genetic Association Database)
lupus erythematosus, systemic; oral ulcer; systemic lupus erythematosus: IL10, TNF
  disease cluster belonging to disease group immune (Genetic Association Database)
vascular calcification: COL4A1, COL4A2, PHACTR1
  Abnormal calcification of the vasculature. (Human Phenotype Ontology, HP_0004934)
colonic neoplasms; obesity: VDR
  disease cluster belonging to disease group cancer (Genetic Association Database)
